Organism: Rattus norvegicus
Source: miEAA, miRWalk Pathways mature

microRNAs (3):
rno-miR-1-3p, rno-miR-133a-3p, rno-miR-29b-3p

microRNA set: WP590 Cardiovascular Signaling
